# dUMP biosynthetic process

Organism: Rattus norvegicus
Source: Gene Ontology annotations
Aspect: biological process
Evidence codes: IBA biological aspect of ancestor; IDA direct assay; IEA electronic annotation

The chemical reactions and pathways resulting in the formation of dUMP, deoxyuridine monophosphate (2'-deoxyuridine 5'-phosphate).

Genes annotated directly (2):
- Dut (deoxyuridine triphosphatase): involved in, IDA PMID:1315924; IDA PMID:3032103; IEA; IBA
- Dctd (dCMP deaminase): involved in, IBA

Identifier: GO:0006226
Synonyms: dUMP anabolism; dUMP biosynthesis; dUMP formation; dUMP synthesis
Parent terms: is a pyrimidine deoxyribonucleoside monophosphate biosynthetic process; is a pyrimidine deoxyribonucleotide biosynthetic process; is a dUMP metabolic process
